# positive regulation of mitotic sister chromatid segregation

Organism: Xenopus tropicalis
Source: Gene Ontology annotations
Aspect: biological process
Evidence codes: ISS sequence or structural similarity

Any process that starts or increases the frequency, rate or extent of sister chromatid segregation during mitosis.

Genes annotated directly (1):
- aurkb (aurora kinase B): acts upstream of or within, ISS

Identifier: GO:0062033
Parent terms: is a regulation of mitotic sister chromatid segregation; is a positive regulation of chromosome segregation; is a positive regulation of chromosome organization
Regulates: positively regulates mitotic sister chromatid segregation
